Structure: amphid neuron
Species: Caenorhabditis elegans
Database: WormBase anatomy annotations
Description: neuron of the amphid sensillum
Identifier: WBbt:0005394
Parent terms: is a ciliated neuron; part of amphid sensillum
Child terms with annotated genes: ADF (1013); ADL (913); AFD (3801); ASE (2385); ASG (980); ASH (923); ASI (994); ASJ (881); ASK (920); AWA (993); AWB (997); AWC (989)
Further genes annotated only to more specific terms: 6155

Genes expressed here (154):
- lpr-6: WBPaper00026629
- age-1: WBPaper00006525 | partial, WBPaper00041188
- tmc-1: WBPaper00053659
- ifta-1: WBPaper00026601; WBPaper00028563
- osm-12: WBPaper00024175; WBPaper00041177
- snf-5: WBPaper00042235
- ift-139: WBPaper00049995; WBPaper00041177; WBPaper00055367
- K08C7.4: partial, WBPaper00005281
- odr-8: WBPaper00006525 | uncertain, WBPaper00042074
- dgtr-1: WBPaper00006525; WBPaper00038444
- egl-4 (cGMP-dependent protein kinase;cGMP-dependent protein kinase egl-4): WBPaper00005621
- clec-4: WBPaper00061236
- ser-1: WBPaper00025145
- ifa-1: WBPaper00004761
- kap-1: WBPaper00006525; WBPaper00003466; WBPaper00003751
- nphp-2: WBPaper00046152; WBPaper00026601; WBPaper00040842
- abf-1: partial, WBPaper00029438
- nubp-1: WBPaper00043889
- tctn-1 (Tectonic domain-containing protein): WBPaper00048761
- adt-1: WBPaper00005189
- vab-1: WBPaper00044067
- Y11D7A.8: WBPaper00005281
- xbx-5: WBPaper00041177 | partial, WBPaper00025051
- cng-3: WBPaper00050905
- ift-81: WBPaper00028949
- cdkl-1: WBPaper00053681
- che-11 (WD_REPEATS_REGION domain-containing protein): WBPaper00025051; WBPaper00041177
- aakg-4: WBPaper00044832
- mks-1: WBPaper00041177 | partial, WBPaper00025051
- hyls-1: WBPaper00035062
- pgp-13: WBPaper00024561; WBPaper00028961
- cysl-1: partial, WBPaper00040881
- dyf-1 (Tetratricopeptide repeat protein 30 homolog): partial, WBPaper00026601
- lev-10: WBPaper00064181
- paqr-2 (Adiponectin receptor protein): WBPaper00039827
- rabs-5: WBPaper00053872
- lys-1: partial, WBPaper00029438
- ckr-1: WBPaper00062141
- casy-1: WBPaper00053832
- nphp-1: WBPaper00006525; WBPaper00025119; WBPaper00041177 | uncertain, WBPaper00027772
- che-2: WBPaper00041177 | partial, WBPaper00003761
- osm-3: WBPaper00003466
- dyf-18: WBPaper00026601; WBPaper00054177
- mks-3: WBPaper00035930; WBPaper00039866; WBPaper00041177
- mua-3: WBPaper00004799
- pmk-3: WBPaper00048972
- ubh-1: WBPaper00060977
- nefr-1: WBPaper00058719
- aex-1: partial, WBPaper00005092
- ufbp-1: uncertain, WBPaper00042074
- bbs-8: WBPaper00006525; WBPaper00024175; WBPaper00041177
- osm-6: WBPaper00003751; WBPaper00031375; WBPaper00041177
- F47G4.5: WBPaper00049039
- elo-5: WBPaper00024532
- npr-10: WBPaper00061871
- ceh-23: partial, WBPaper00024595
- nhr-258: WBPaper00029055; WBPaper00041177
- dmd-8: partial, WBPaper00005281
- csb-1: WBPaper00005346
- daf-41: WBPaper00046600
- nphp-4: WBPaper00025076; WBPaper00025119; WBPaper00041177 | partial, WBPaper00027772 | uncertain, WBPaper00027772
- tba-5: WBPaper00038484
- vps-35 (Vacuolar protein sorting-associated protein 35): WBPaper00028914
- osm-5 (Intraflagellar transport protein 88 homolog): WBPaper00004603; WBPaper00041177
- ccpp-1: WBPaper00040278
- arl-13: WBPaper00006525; WBPaper00024444; WBPaper00026601; 2 more
- bbs-2: WBPaper00006525; WBPaper00024175; WBPaper00041177 | enriched, WBPaper00029359
- mapk-15: WBPaper00053176
- dyf-2: WBPaper00006525; WBPaper00041177
- elo-6: WBPaper00024532
- F41E7.9: WBPaper00006525; WBPaper00028949
- ncx-7: WBPaper00043925
- bltp-2: WBPaper00006525 | enriched, WBPaper00029359
- hsf-1: WBPaper00060830
- apl-1: WBPaper00037623
- daf-28: WBPaper00029101
- ubh-3: WBPaper00060977
- set-4: WBPaper00050801
- osm-1: WBPaper00006525; WBPaper00003751; WBPaper00041177 | enriched, WBPaper00029359
- svh-5: WBPaper00006525 | partial, WBPaper00004512
- klp-11: WBPaper00003466
- ccep-290: WBPaper00049372
- avr-14: WBPaper00040034
- xbx-3: WBPaper00025051; WBPaper00041177
- str-74: partial, WBPaper00050558
- nekl-4: WBPaper00060497
- xbx-4: WBPaper00041177 | partial, WBPaper00025051
- dyf-6: WBPaper00027360
- cng-1: partial, WBPaper00025017
- nmgp-1: WBPaper00062210
- vms-1: WBPaper00037927
- gpa-13: WBPaper00024365
- glb-6: uncertain, WBPaper00005281
- F59G1.4: WBPaper00028914
- ida-1: partial, WBPaper00013484 | uncertain, WBPaper00013484
- ric-8: WBPaper00006525; WBPaper00028949
- catp-7: WBPaper00053837
- frh-1: WBPaper00028282
- daf-2: WBPaper00045124
- cht-5: WBPaper00013158
- ift-20: WBPaper00006525; WBPaper00041177
- phaf-1: WBPaper00066888
- dylt-2 (Tctex1 domain-containing protein 2): WBPaper00006525; WBPaper00025051; WBPaper00026601
- arl-6: WBPaper00024444
- bbs-1 (BBSome complex member BBS1): WBPaper00006525; WBPaper00024175; WBPaper00041177
- klp-20: WBPaper00006525; WBPaper00065085
- F55G11.7: partial, WBPaper00029438
- nekl-1: partial, WBPaper00049300
- bbs-5: WBPaper00006525; WBPaper00013451; WBPaper00041177
- nhr-4: WBPaper00006525; WBPaper00041177
- mir-82: partial, WBPaper00036050
- ubh-2: WBPaper00060977
- ptp-3 (Tyrosine-protein phosphatase Lar-like;protein-tyrosine-phosphatase): partial, WBPaper00055062
- hrg-7: WBPaper00051344
- tsp-6: WBPaper00062669
- dyf-11: WBPaper00006525; WBPaper00028949; WBPaper00031483; 3 more
- stim-1: uncertain, WBPaper00028479
- ptb-1: WBPaper00049664
- sbp-1: WBPaper00024532
- ifta-2: WBPaper00028471
- tub-1 (Tubby protein homolog 1): WBPaper00025051; WBPaper00041177
- zyg-8: WBPaper00041513
- nck-1: WBPaper00038275
- che-13: WBPaper00005786; WBPaper00041177
- rbg-3: WBPaper00026699
- nud-1: WBPaper00004895; WBPaper00041177
- catp-5 (Cation-transporting ATPase;Cation-transporting ATPase catp-5): WBPaper00053837
- nas-13: partial, WBPaper00035910
- daf-1: WBPaper00004282; WBPaper00055330
- ari-1.1: WBPaper00027075
- pgp-6: WBPaper00024561
- srj-45: partial, WBPaper00050558
- mir-34: WBPaper00050488
- osta-1: WBPaper00042256
- dcar-1: partial, WBPaper00040441
- scm-1 (Secretory carrier-associated membrane protein): partial, WBPaper00027627
- unc-39: WBPaper00024327
- che-12: WBPaper00048578 | partial, WBPaper00031483
- gpc-1: WBPaper00006525 | enriched, WBPaper00029359
- vha-20: partial, WBPaper00049011
- ddn-2: partial, WBPaper00053550
- dyf-13: WBPaper00026601; WBPaper00041177
- tmem-218: WBPaper00049372
- mks-6: partial, WBPaper00026601
- rhgf-1: WBPaper00006266
- uggt-1: WBPaper00040397
- ins-17: WBPaper00041709
- ttll-11: WBPaper00053343
- T22D1.3: WBPaper00006525 | enriched, WBPaper00029359
- dyf-5: WBPaper00006525; WBPaper00028949; WBPaper00029264; 2 more
- ifb-1: WBPaper00004761; WBPaper00006137
- mksr-2: WBPaper00026601; WBPaper00041177
- arr-1: WBPaper00025173
- endu-2: WBPaper00055032

Genes expressed here: WBPaper00006525 (115):
- abts-1 (Anion exchange protein)
- agr-1 (Agrin)
- ant-1.4 (ADP/ATP translocase)
- bpnt-1 (3'(2'),5'-bisphosphate nucleotidase 1)
- C05C8.1 (ATP synthase subunit s, mitochondrial)
- C16C10.1 (putative mitochondrial carrier C16C10.1)
- C23G10.10 (uncharacterized protein)
- cbp-1 (Protein cbp-1)
- ced-12 (Cell death abnormality protein 12)
- ceh-31 (Homeobox protein ceh-31)
- ceh-44 (Homeobox protein cut-like ceh-44)
- ceh-57 (Homeobox domain-containing protein)
- dmd-5 (Doublesex- and mab-3-related transcription factor dmd-5)
- ech-1.2 (Trifunctional enzyme subunit alpha, mitochondrial)
- epg-6 (Ectopic P granules protein 6)
- frm-8 (FERM and PDZ domain-containing protein 4)
- gcy-5 (Receptor-type guanylate cyclase gcy-5)
- glod-4 (Glyoxalase 1)
- gpa-10 (Guanine nucleotide-binding protein alpha-10 subunit)
- gpx-6 (Glutathione peroxidase)
- gst-10 (Glutathione S-transferase P 10;glutathione transferase)
- gst-38 (glutathione transferase)
- K04F10.2 (Protein KATNIP homolog)
- klp-13 (Kinesin-like protein)
- let-92 (Serine/threonine-protein phosphatase 2A catalytic subunit)
- mdt-15 (Mediator of RNA polymerase II transcription subunit 15)
- mrp-6 (Multidrug resistance-associated protein lethal(2)03659)
- mstr-1 (AN1-type domain-containing protein)
- nex-4 (Annexin)
- nhr-20 (Nuclear hormone receptor family member nhr-20)
- nhr-22 (Nuclear hormone receptor family member nhr-22)
- nhx-8 (Sodium/hydrogen exchanger)
- osm-10 (Major sperm protein)
- pad-2 (GDP-fucose protein O-fucosyltransferase 2)
- pap-1 (Poly(A) polymerase)
- pgph-2 (Phosphoglycolate phosphatase)
- prps-1 (ribose-phosphate diphosphokinase)
- R02F2.1 (Cyclin-like domain-containing protein)
- R05G6.1 (Phospholipid scramblase)
- R10F2.5 (Cytochrome P450)
- R144.10 (Coiled-coil domain-containing protein 25)
- rege-1 (Endoribonuclease rege-1)
- rer-1 (Protein RER1 homolog)
- rga-6 (Rho-GAP domain-containing protein)
- rpl-12 (Large ribosomal subunit protein uL11)
- scd-2 (ALK tyrosine kinase receptor homolog scd-2)
- slc-5A12 (Sodium-dependent multivitamin transporter)
- snap-1 (Alpha-soluble NSF attachment protein;C2H2-type domain-containing protein)
- sox-2 (HMG box domain-containing protein;Transcription factor sox-2)
- spat-3 (E3 ubiquitin-protein ligase RING2 homolog spat-3)
- spg-20 (Inheritance of peroxisomes protein 1)
- sra-13 (Serpentine receptor class alpha-13)
- sra-14 (G protein-coupled receptor)
- sra-17 (Serpentine receptor class alpha-17)
- sra-22 (Serpentine receptor class alpha-22)
- sra-25 (Serpentine receptor class alpha-25)
- sra-29 (Serpentine receptor class alpha-29)
- sra-39 (Serpentine receptor class alpha-39)
- srab-11 (G_PROTEIN_RECEP_F1_2 domain-containing protein)
- srab-12 (Serpentine Receptor, class AB (class A-like))
- srab-14 (Serpentine receptor class alpha/beta-14)
- srab-16 (Serpentine Receptor, class AB (Class A-like);Transposase)
- srab-24 (G_PROTEIN_RECEP_F1_2 domain-containing protein)
- srab-4 (Serpentine Receptor, class AB (Class A-like))
- srab-5 (pseudo)
- srab-6 (Serpentine Receptor, class AB (Class A-like))
- srab-8 (Serpentine Receptor, class AB (Class A-like))
- srab-9 (Serpentine Receptor, class AB (Class A-like))
- srb-3 (Serpentine receptor class beta-3)
- srb-5 (Serpentine receptor class beta-5)
- srd-36 (Serpentine Receptor, class D (Delta))
- sre-18 (Serpentine Receptor, class E (Epsilon))
- sre-21 (Serpentine receptor class epsilon-21)
- sre-27 (Serpentine receptor class epsilon-27)
- sre-31 (Serpentine receptor class epsilon-31)
- sre-43 (Serpentine Receptor, class E (Epsilon))
- sre-44 (Serpentine Receptor, class E (Epsilon))
- srg-7 (Serpentine receptor class gamma-7)
- srg-8 (Serpentine receptor class gamma-8)
- srh-11 (Serpentine Receptor, class H)
- srh-15 (Serpentine Receptor, class H)
- srh-18 (Serpentine Receptor, class H)
- srh-79 (Serpentine Receptor, class H)
- sri-24 (Serpentine Receptor, class H)
- sri-33 (Serpentine Receptor, class I)
- sri-34 (Serpentine Receptor, class I)
- srj-24 (Serpentine Receptor, class J)
- srsx-29 (G-protein coupled receptors family 1 profile domain-containing protein)
- srt-26 (pseudo)
- srt-28 (G protein-coupled receptor;Serpentine Receptor, class T)
- srt-70 (Serpentine Receptor, class T)
- sru-19 (Serpentine Receptor, class U)
- sru-38 (Serpentine Receptor, class T)
- srv-4 (Serpentine Receptor, class T;Serpentine receptor class gamma)
- srw-103 (G-protein coupled receptors family 1 profile domain-containing protein)
- srw-108 (G_PROTEIN_RECEP_F1_2 domain-containing protein)
- srx-12 (G-protein coupled receptors family 1 profile domain-containing protein)
- srx-47 (G-protein coupled receptors family 1 profile domain-containing protein)
- srxa-15 (G-protein coupled receptors family 1 profile domain-containing protein;G_PROTEIN_RECEP_F1_2 domain-containing protein)
- srxa-7 (G_PROTEIN_RECEP_F1_2 domain-containing protein)
- srxa-8 (G_PROTEIN_RECEP_F1_2 domain-containing protein)
- srz-1 (Serpentine Receptor, class Z)
- srz-103 (Serpentine Receptor, class Z)
- srz-28 (pseudo)
- srz-45 (pseudo)
- srz-99 (Serpentine Receptor, class Z)
- str-163 (Serpentine receptor class r-10)
- str-90 (Serpentine receptor class r-10)
- strt-10 (START domain-containing protein 10)
- sur-6 (Serine/threonine-protein phosphatase 2A regulatory subunit sur-6)
- tax-2 (Cyclic nucleotide-binding domain-containing protein)
- tmed-4 (GOLD domain-containing protein)
- trp-2 (Transient receptor ion channel domain-containing protein)
- Y108G3AL.2 (Pre-mRNA-splicing factor 38)
- ZK632.4 (putative mannose-6-phosphate isomerase)

Genes expressed here: WBPaper00004623 (11):
ins-1, ins-18, ins-21, ins-22, ins-23, ins-3, ins-4, ins-5, ins-6, ins-7, ins-9

Genes expressed here: WBPaper00029055 (11):
- lin-48 (Transcription factor ovo-like homolog lin-48)
- nhr-271 (Nuclear Hormone Receptor family)
- ceh-60 (Homeobox protein ceh-60)
- hmg-6 (HMG box domain-containing protein)
- nhr-57 (Nuclear hormone receptor family member nhr-57)
- nhr-178 (Nuclear Hormone Receptor family)
- blmp-1 (B lymphocyte-induced maturation protein 1 homolog)
- dmd-9 (DM domain-containing protein)
- dsc-1 (Homeobox protein dsc-1)
- K12H6.12 (C2H2-type domain-containing protein)
- ets-5 (ETS domain-containing protein;ETS domain-containing transcription factor ets-5)

Genes expressed here: WBPaper00039866 (7):
- F55A4.3 (Stress-associated endoplasmic reticulum protein)
- tmem-17 (transmembrane 17 domain-containing protein)
- tmem-231 (Transmembrane protein 231)
- F10E9.1 (uncharacterized protein)
- tag-10 (DPPIV_N domain-containing protein;Protein TolB;Translocation protein TolB)
- oac-59 (Acyl_transf_3 domain-containing protein)
- Y53G8AM.4 (RING-type domain-containing protein)

Genes expressed here: WBPaper00041177 (12):
nhr-44, xbx-9, dyf-3, gasr-8, pes-1, nhr-194, nhr-219, odr-4, xbx-1, asic-2, mksr-1, xbx-6

Genes expressed here: WBPaper00049337 (5):
ttbk-3, ttbk-4, ttbk-5, ttbk-6, ttbk-7

Genes expressed here: enriched, WBPaper00029359 (15):
add-1, cmk-1, egl-3, let-721, phac-1, rgef-1, rpy-1, snb-1, snt-4, srlf-1, uig-1, unc-10, unc-26, unc-57, zag-1

Genes expressed here: partial, WBPaper00029055 (4):
nhr-90 lim-6 egl-13 dve-1

Genes expressed here: partial, WBPaper00044287 (10):
C41D11.3, cri-1, F08B12.10, F56A8.3, fcho-1, jamp-1, mvb-12, sid-3, snai-1, W09G3.7
